Organism: Homo sapiens
Source: Harmonizome dataset GeneSigDB Published Gene Signatures
Set type: PubMedID
Association: gene-PubMedID associations by PubMedID of publication reporting gene signature
Measurement: association by data aggregation

Genes (41):
AHNAK BUB1 CCNB1 CCNB2 CDC20 CDC45 CDC6 CDKN1C CDKN3 CENPA CENPE DHFR FCER2 FCGRT FOXM1 GINS1 HOMER3 IFIT2 KIF11 KIF2C KIFC1 LEFTY2 LIG1 MAD2L1 MYBL2
NCF2 OIP5 PCLAF PLK4 POLD1 PTP4A3 PTTG1 RRAS RRM2 SLC7A7 SPC25 TK1 TOP2A TTK UBE2C WEE1

Set: 12791645-Table1
Study: PMID:12791645
Link: http://genesigdb.org/genesigdb/signaturedetail.jsp?signatureId=12791645-Table1
